Organism: Homo sapiens
Source: Enrichr library BioPlex 2017
Set type: proteins that physically interact with the named protein or belong to its complex
Resource: http://bioplex.hms.harvard.edu/

Genes (38):
SMPD2 PDZD8 SPTLC2 PCNX3 UBE4A AREL1 TMEM131 NSUN3 AMIGO1 STIM1 CNPY3 PNPLA6 OSBP SUN1 NOCT ATP13A1 TMEM223 NDC1 LTAP1 CLSTN1 ATP2A3 UPK3BL1 LRP11 RAB12 TYW1
PDE3B TSPAN6 MTARC1 TUBB8 LRFN3 FRAS1 CISD2 TMEM39A RETSAT NUS1 PIGA TTC17 KIAA0319L

Set: LRRTM1
